microRNA set: GO0060716 labyrinthine layer blood vessel development
Species: Rattus norvegicus
Database: miEAA, miRWalk GO mature

microRNAs (1):
rno-miR-290
